# hexosaminidase activity

Organism: Danio rerio
Source: ZFIN single-gene phenotypes, by affected structure or process
Aspect: molecular function

Catalysis of the cleavage of hexosamine or N-acetylhexosamine residues (e.g. N-acetylglucosamine) residues from gangliosides or other glycoside oligosaccharides.

Genes whose perturbation gives this phenotype (1):
- hexb (hexosaminidase subunit beta): (decreased process quality) WT + CRISPR1-hexb ZDB-PUB-190530-9

Identifier: GO:0015929
Parent terms: is a hydrolase activity, hydrolyzing O-glycosyl compounds
